MIR103A2 (Homo sapiens): relations recorded in curated interaction databases

MIR103A2 interacts with AGO2 (BioGRID) [PMID 29955039].